Organism: Homo sapiens
Source: Gene Ontology annotations
Aspect: biological process
Evidence codes: IBA biological aspect of ancestor; IEA electronic annotation; IMP mutant phenotype; ISS sequence or structural similarity

Genes annotated directly (15):
- DRC2 (dynein regulatory complex subunit 2): involved in, IEA; IBA
- CCDC40 (coiled-coil domain 40 molecular ruler complex subunit): involved in, IMP PMID:21131974
- DNAAF2: involved in, IMP PMID:19052621; IEA; IBA
- DNAAF1: involved in, IMP PMID:19944400; IMP PMID:19944405
- DNAAF10: involved in, ISS
- DNAI4: involved in, ISS; IEA
- DNAAF3: involved in, IMP PMID:22387996; IEA; IBA
- DRC1 (dynein regulatory complex subunit 1): involved in, IMP PMID:23354437; IEA; IBA
- DAW1: involved in, IBA; IEA
- SPAG1 (sperm associated antigen 1): involved in, ISS
- CCDC39 (coiled-coil domain 39 molecular ruler complex subunit): involved in, IMP PMID:21131972
- TTC12 (tetratricopeptide repeat domain 12): involved in, IMP PMID:31978331; IBA
- DNAAF11: involved in, IMP PMID:23527195
- DNAAF6: involved in, IMP PMID:28041644; IEA; ISS; IBA
- DNAAF19: involved in, IMP PMID:22581229; IEA

Further genes annotated to more specific terms (24):
CCDC63, CFAP100, CFAP73, CLXN, DNAAF4, DNAAF5, DNAAF8, DNAH1, DNAH17, DNAH2, DNAH3, DNAH5, DNAH7, DNAH8, DNAI1, DNAI2, DNAI3, DNAL1, DNHD1, ODAD1, ODAD2, ODAD3, ODAD4, ZMYND10

GO term: axonemal dynein complex assembly
The aggregation, arrangement and bonding together of a set of components to form an axonemal dynein complex, a dynein complex found in eukaryotic cilia and flagella, in which the motor domain heads interact with adjacent microtubules to generate a sliding force which is converted to a bending motion.
Identifier: GO:0070286
Synonyms: dynein arm assembly
Parent terms: is a protein-containing complex assembly; part of axoneme assembly
Child terms with annotated genes: outer dynein arm assembly (21); inner dynein arm assembly (17)
